Gene set: CCDC103
Species: Homo sapiens
Database: Enrichr library BioPlex 2017
Set type: proteins that physically interact with the named protein or belong to its complex
Resource: http://bioplex.hms.harvard.edu/

Genes (15):
ACP3, ALAD, ALOX12B, CAPNS2, CST6, CTSH, CTSV, GDPD3, IL37, KLK10, RNASE7, S100P, SDR9C7, TGM1, TGM3
